Organism: Homo sapiens
Source: Harmonizome dataset DISEASES Curated Gene-Disease Association Evidence Scores
Set type: disease
Association: gene-disease associations by integrating evidence from manual literature curation
Measurement: association by literature curation

Genes (49):
VPS13B, BBS5, BBS9, PCSK1, IFT27, INPP5E, SLC6A14, TTC8, MKKS, BBS4, HDAC8, TRIM32, MC4R, LEP, DYRK1B, ADIPOQ, AGRP, POMC, LZTFL1, LEPR, TUB, CCDC28B, NR0B2, RETN, UCP3,
WDPCP, CEP290, ENPP1, BBS2, MKS1, ARL6, BBS10, ADRB3, BBS1, CEP19, FTO, MRAP2, CARTPT, BBS12, BBS7, TMEM67, NTRK2, KIF7, PNPLA3, UCP1, ALMS1, TTC21B, PPARG, ENPP2

Gene list: nutrition disease
An acquired metabolic disease that is characterized by an insufficient intake of food or of certain nutrients, by an inability of the body to absorb and use nutrients, or by overconsumption of certain foods. (Human Disease Ontology, DOID_374)
